Set: PMC4352474-BMRI2015-479140.nxml--Up- Or Downregulation Compared To Control
Species: Homo sapiens
Database: Enrichr library Rummagene signatures
Study: PMC4352474
Set type: gene sets mined from supplementary tables of open-access papers
Resource: https://rummagene.com/

Labelled up (13):
- IL10 (interleukin 10)
- IL13 (interleukin 13)
- CCR5 (C-C motif chemokine receptor 5)
- CCR1 (C-C motif chemokine receptor 1)
- CXCL6 (C-X-C motif chemokine ligand 6)
- C3 (complement C3)
- XCR1 (X-C motif chemokine receptor 1)
- CCR4 (C-C motif chemokine receptor 4)
- CCL25 (C-C motif chemokine ligand 25)
- CXCL14 (C-X-C motif chemokine ligand 14)
- CXCL5 (C-X-C motif chemokine ligand 5)
- CCL2 (C-C motif chemokine ligand 2)
- CCR7 (C-C motif chemokine receptor 7)
